ZNF737 (Homo sapiens): relations recorded in curated interaction databases

ZNF737 interacts with FBLN5 (BioGRID) [PMID 33961781]; S100A9 (IntAct) [PMID 28152021].